Organism: Homo sapiens
Source: Harmonizome dataset GeneRIF Biological Term Annotations
Set type: biological term
Association: gene-biological term associations from literature-supported statements describing functions of genes
Measurement: association by literature curation

Genes (11):
CCNF, CCP110, CDKN1B, CEP290, CETN1, CPAP, FOXJ1, KIF24, NEURL4, TP73, USP33

Gene set: cp110
